microRNA set: GO0032496 response to lipopolysaccharide
Species: Homo sapiens
Database: miEAA, miRWalk GO mature

microRNAs (129):
hsa-let-7a-5p, hsa-let-7b-5p, hsa-let-7c-5p, hsa-let-7d-5p, hsa-let-7e-5p, hsa-let-7f-5p, hsa-let-7g-5p, hsa-let-7i, hsa-let-7i-5p, hsa-miR-1-3p, hsa-miR-100-5p, hsa-miR-101-3p, hsa-miR-103a-3p, hsa-miR-106a-5p, hsa-miR-10a-5p, hsa-miR-10b-5p, hsa-miR-122-5p, hsa-miR-1226-3p, hsa-miR-1229-3p, hsa-miR-124-3p, hsa-miR-1256, hsa-miR-125b-5p, hsa-miR-1260b, hsa-miR-128-3p, hsa-miR-129-5p,
hsa-miR-1296-5p, hsa-miR-130a-3p, hsa-miR-130b-3p, hsa-miR-132-3p, hsa-miR-135a-5p, hsa-miR-137-3p, hsa-miR-143-3p, hsa-miR-144-3p, hsa-miR-145-5p, hsa-miR-146a-5p, hsa-miR-146b-5p, hsa-miR-148b-3p, hsa-miR-149-5p, hsa-miR-150-5p, hsa-miR-153-3p, hsa-miR-155-3p, hsa-miR-155-5p, hsa-miR-15a-5p, hsa-miR-15b-5p, hsa-miR-16-5p, hsa-miR-17-3p, hsa-miR-17-5p, hsa-miR-181a-5p, hsa-mir-186, hsa-miR-186-5p,
hsa-miR-188-5p, hsa-miR-18a-5p, hsa-miR-1908-5p, hsa-miR-191-5p, hsa-miR-192-5p, hsa-miR-193b-3p, hsa-miR-195-5p, hsa-miR-196a-5p, hsa-miR-199a-5p, hsa-miR-19a-3p, hsa-miR-19b-1-5p, hsa-miR-19b-3p, hsa-miR-200c-3p, hsa-miR-203a-3p, hsa-miR-204-5p, hsa-miR-206, hsa-miR-21-5p, hsa-miR-215-5p, hsa-miR-22-3p, hsa-miR-221-3p, hsa-miR-222-3p, hsa-miR-224-5p, hsa-miR-23b-3p, hsa-miR-24-3p, hsa-miR-26a-2-3p,
hsa-miR-26a-5p, hsa-miR-26b-5p, hsa-miR-27b-3p, hsa-miR-296-3p, hsa-miR-29a-3p, hsa-miR-29c-3p, hsa-miR-302a-3p, hsa-miR-30a-5p, hsa-miR-30b-5p, hsa-miR-30c-5p, hsa-miR-31-5p, hsa-miR-320a-3p, hsa-miR-324-3p, hsa-miR-324-5p, hsa-miR-326, hsa-miR-328-3p, hsa-miR-330-5p, hsa-miR-335-5p, hsa-miR-338-3p, hsa-miR-339-5p, hsa-miR-340-3p, hsa-miR-340-5p, hsa-miR-342-3p, hsa-miR-34a-5p, hsa-miR-34b-3p,
hsa-miR-34c-5p, hsa-miR-374b-5p, hsa-miR-375-3p, hsa-miR-383-5p, hsa-miR-3934-5p, hsa-miR-421, hsa-miR-423-3p, hsa-miR-423-5p, hsa-miR-449a, hsa-miR-449c-5p, hsa-miR-451a, hsa-miR-484, hsa-miR-503-5p, hsa-miR-504-5p, hsa-miR-505-3p, hsa-miR-548a-3p, hsa-miR-615-3p, hsa-miR-652-3p, hsa-miR-7-5p, hsa-miR-744-5p, hsa-miR-877-3p, hsa-miR-877-5p, hsa-miR-92a-3p, hsa-miR-93-3p, hsa-miR-93-5p,
hsa-miR-935, hsa-miR-96-5p, hsa-miR-98-5p, hsa-miR-99a-5p
